Gene list: GOCC_EXTRACELLULAR_PROTEIN_CONTAINING_COMPLEX
Species: Mus musculus
Database: MSigDB 2026.2.Mm, GO cellular component
Description: extracellular protein-containing complex
Exact source: GO:0140392

Members (171):
Matn3 Ighe Thbs4 Ighg2b Apol9b Col6a6 Matn2 Ighm Inha Matn1 Apol8 C3 Igfals Ighg3 Dcn Ltbp4 Megf9 Lama2 Col10a1 Igha Apol7b C4a Apoa2 C4b Col8a2
Apol10a Lamc1 Pon1 Fga Col1a1 Jchain Col4a1 Pmp22 Lamb2 Cga Thbs3 Col4a2 Fn1 Apol9a Ang6 Ang2 C2 Selenos Mmrn1 Ighg2c Lrrc78 Col12a1 Col4a6 Apoa5 C1qc
Lamc3 Lama5 Col28a1 Igkv3-5 Pltp Apol7c Apoc2 Col5a1 Inhba Col9a1 Col9a3 C1s1 Col8a1 Igfbp6 Ltbp1 Lamb3 Col20a1 Il12a Fgg Reln Mmrn2 Col14a1 Igf1 Clcf1 Apoc3
Apoc4 Col4a3 Igkv3-4 Fshb Lama4 Emilin2 Comp Tnr Pcyox1 Ang4 Col27a1 Apol7e Igkv3-1 Apol11a C1s2 Ang Apom Rnh1 Igkv3-10 Lcat Col9a2 Il23a Thbs1 Apoa4 Apol10b
Ntn4 Emilin3 Lamb1 Apoe Pla2g7 Tnn Col5a3 App Igkv3-3 Col26a1 Igkv3-2 Clu Tnc Lamc2 Igkv18-36 Col16a1 Col11a2 Col19a1 Col6a5 Ang5 C1qa Il12b Igkv3-12 Apol11b Col5a2
Col15a1 Col22a1 Cntfr Col2a1 Ebi3 Lum Igfbp5 Hp Ltbp2 Igfbp3 Col4a5 Apoc1 Col24a1 Matn4 C1ra Ighg1 C1qb Col11a1 Apoa1 Col6a4 Col4a4 Ltbp3 C1rb Tgfb1 Igkv3-9
Col18a1 Pigr Apoh Apob Col1a2 Tgfb2 Emilin1 Col6a1 Igkv3-7 Apol7a Serpinf2 Col7a1 Tgfb3 Lhb Lama1 Crlf1 Fgb Thbs2 Lama3 Col3a1 Col6a2
